# Hemi 3 syndrome

Organism: Homo sapiens
Source: Enrichr library Rare Diseases AutoRIF ARCHS4 Predictions
Set type: genes associated with a disease
Resource: https://amp.pharm.mssm.edu/geneshot/

Genes (200):
ABCC1, ABL1, ACIN1, AKT1, AKT1S1, AMBRA1, ANKRD52, AP3D1, APOA2, ARHGAP35, ASXL1, ATAD3A, ATRN, ATXN2L, ATXN7L3, BAG6, BAZ2A, BLTP2, CABIN1, CALR, CARM1, CCAR2, CCDC71, CCND1, CDK16,
CENPB, CERS2, CHD4, CHERP, CHPF2, CIZ1, CKAP4, CLPTM1, CLTC, CMTR1, CNOT1, CRABP2, CUL7, CYP26B1, DBH, DDB1, DHX37, DHX38, DIDO1, DYNC1H1, E2F1, EEF2, EIF3B, EIF3C, EIF4G1,
EMC1, ERF, EXOC7, FAM168B, FBXL19, FKBP10, FOXK2, GADL1, GANAB, GATAD2A, GBF1, GCN1, GNB1, GPC3, GPR107, GTF3C1, HAND2, HCFC1, HDLBP, HERC2, HIRA, HMGXB3, HNRNPL, HNRNPUL1, HTT,
HUWE1, HYOU1, ILF3, INCENP, INPPL1, INTS1, IRAK1, KDM2A, KDM5C, KHNYN, KHSRP, KIFC1, KLC2, KMT2D, KPNB1, LAMC1, LMNB2, LONP1, LRRC59, MAN1B1, MAZ, MCM3AP, MGAT5, MOGS, MYBBP1A,
NACC1, NDST1, NOC2L, NOMO1, NOMO2, NOMO3, NOP9, NPLOC4, NSD2, NT5DC2, NUP188, NUP205, P4HB, PANK3, PCNX3, PES1, PHOX2A, PHRF1, PIEZO1, PIP5K1A, PLCG1, PLOD1, POFUT2, POLR2A, POM121,
PPP5C, PPP6R2, PRPF19, PRPF8, PRR12, PRRC2A, PRRC2B, PSMD3, PTBP1, PTK7, PTPA, PXDN, RAD23B, RAI1, RANGAP1, RAVER1, REXO1, RNF40, RPTOR, RRBP1, SBF1, SCAF1, SCAP, SCARF2, SCYL1,
SDF4, SEC16A, SEC24C, SEC61A1, SENP3, SEPTIN9, SETD1A, SLC12A4, SLC26A6, SLC39A7, SLC4A2, SMARCD1, SMG5, SMLR1, SMPD4, SND1, SNRNP200, SRCAP, STRN4, SUPT6H, SURF4, SZRD1, TAOK2, TBX2, TM9SF4,
TRAF7, TRAM2, TRAPPC10, TRIM13, TRIM28, TRIO, TRIP12, TRPC4AP, TRRAP, U2AF2, UBE3C, UBFD1, UBR4, UGGT1, UPF1, USP19, USP24, USP5, VARS1, WIZ, YKT6, ZC3H7B, ZDHHC5, ZNF282, ZNF777
